Organism: Homo sapiens
Source: ChEA3 tissue library, pancreas
Content: genes co-expressed with the factor in samples of this tissue

Co-expressed genes (299):
SOX2, FRZB, HOXB1, IGFBP2, HOXA1, CRISPLD1, NPY5R, LL22NC03-24A12.9, ARHGAP42P2, C2orf69P3, LRAT, SP8, SLITRK2, TUBB2B, SERPINF1, RARB, DLL1, IGDCC3, CRABP1, WFIKKN1, TMEFF1, PLCL1, F8A2, PDE11A, PCDH19,
SAT1, MARCKS, CBLIF, GFRA1, GALM, RP11-364B14.3, ISX, FREM2, MAF, GATA4, FZD2, HS6ST2, PLPPR3, EMID1, BCAM, KLHL13, LHFPL1, NEFL, RBM46, C1QL2, HOXA4, ANGPT2, SALL1, SOX3, BMP3,
GPC2, NPY1R, CLIC6, FAM171A2, MDK, FOXA1, TYRO3, FIGNL2, DBX1, CLIC5, ITM2A, SOX11, HOXD1, RCOR2, GPC4, NR2F6, DRC1, CFAP77, VRTN, ADGRL3, GLB1, GUCA1A, CIMIP2B, AC009336.19, PMEL,
LLGL1, DMRT3, AC104131.1, ZNF764, SMTNL2, SSC4D, PRKAB2, SBK1, MAP3K19, TSPAN6, LRRC4B, AMOT, HES1, PCDHB5, PURG, HNRNPA0, SLC7A3, ADAMTS7, FAM131B, HOXD4, ZMYM3, PRM1, MSI1, IGF2, GALNT16,
TMSB15A, RP5-961K14.1, SERPINF2, RP11-692N5.2, TMEM178A, FOXJ1, WDR86, HIC2, TSGA10IP, PRR5-ARHGAP8, GDF3, PPP1R3B, LRRN1, VANGL2, ACKR3, DSC2, HES3, GSTA3, WFDC2, RAD1P2, DPYSL5, FAM181A, HOXA5, GRIN3B, CIMAP3,
TMEM47, KDM6A, AC096582.8, HES5, MOXD1, ZNF703, PGM5P4, CPZ, NEUROD4, COL4A5, CADM4, HOXD3, CCDC60, AUTS2, TLCD4, CTD-2313D3.1, IER5L, DDAH2, NIPSNAP1, ARID3B, CTXN1, PLAAT5, ART5, POU3F4, TBX22,
PPP6R2P1, PRMT2IP, TRABD2B, HEPH, CCKBR, GAL3ST3, CRYM, LRCH2, TEKT2, VWCE, CTD-2521M24.10, NMRK2, WDR38, ARID3A, CADM3, CDH6, CTD-2342I9.1, IRF2BPL, MKRN4P, AC138647.1, SYNPR, NLGN4X, SPSB4, SOX4, PCDHB2,
DPY19L3, CFAP100, GOLGA2P10, IGLON5, NRXN3, UNCX, ABHD17AP6, HABP2, CASK, RPRM, MYCL, AC115115.4, PBX2, EFS, NHS, VPS37D, RAP2C, SVOPL, COL26A1, CPXM1, NRARP, LIN28B, KDM5B, GATA6, APOE,
GPR50, AADACL4, ARHGAP42, C5, AGPAT4, TEX26, MEX3D, ADGRA3, CGN, NREP, AGR3, SINHCAF, RIMS4, IGDCC4, HOXC4, LRRC73, HOXC5, FZD7, MMP26, TENT5B, CNGA4, STK26, TCN2, IGF2BP1, CTPS2,
TUBA3GP, CFAP126, HOXA3, SLC35A2, E2F5, NHLH1, MANBA, CBX2, COL4A6, FOXA2, NR6A1, HEY2, ZFP36L2, SOX1, CAMK2D, HES4, PTPN13, KRTAP1-3, SHF, RHOU, WEE1, PRR15, EPHB4, MFAP2, PPP1R2P4,
BNIP3P9, FGB, UGT3A1, SALL4, PHOX2B, DCAF12L1, PCDHGA11, ANKRD66, ELAPOR2, ZNF219, QPRT, HNRNPLL, ARSLP1, PRKG2, TEAD2, CRACD, ZFP36L1, GPM6B, NEUROG3, IFT140, CCNJL, MARCKSL1, PLTP, BRSK1, AKAP14,
LAMA1, CXXC4, MID1IP1, SERINC5, FBN3, SPINT1, LRIG3, MEX3B, ZNF532, TRIM24, SHROOM2, GULP1, ARL5B, KEL, FAM162B, POU3F2, CERS4, RBPMS, AMBP, SPMIP6, HPX, NDNF, EBF4, PLEKHA8

Transcription factor: SOX21 (SRY-box transcription factor 21)
